# DDX17 (DEAD-box helicase 17)

Organism: Homo sapiens
Source: TransmiR v3, ChIP-seq

Level 1: binding at a predicted promoter (16):
hsa-mir-10396a, hsa-mir-10401, hsa-mir-3118-3, hsa-mir-3160-1, hsa-mir-3183, hsa-mir-3648-1, hsa-mir-3648-2, hsa-mir-3650, hsa-mir-4485, hsa-mir-4759, hsa-mir-4797, hsa-mir-5186, hsa-mir-548ae-1, hsa-mir-548t, hsa-mir-6724-1, hsa-mir-6724-3

Level 2: binding at a promoter supported by high-throughput data (1):
hsa-mir-4461
